Organism: Homo sapiens
Source: Probes & Drugs

Targets (10):
- ALDH1A1 (aldehyde dehydrogenase 1 family member A1): biochemical pActivity 5.5
- FFP: biochemical pActivity 4.6
- GLA (galactosidase alpha): biochemical pActivity 4.35
- HPGD (15-hydroxyprostaglandin dehydrogenase): biochemical pActivity 4.6
- KMT2A (lysine methyltransferase 2A): biochemical pActivity 4.85
- MEN1 (menin 1): biochemical pActivity 4.85
- PTPN11 (protein tyrosine phosphatase non-receptor type 11): biochemical pActivity 4.95
- RAB9A (RAB9A, member RAS oncogene family): biochemical pActivity 5.5
- RORC (RAR related orphan receptor C): biochemical pActivity 5.1
- TGR: biochemical pActivity 4.5

Compound: PD127762
